Hantavirus hemorrhagic fever with renal syndrome
Drosophila melanogaster, Alliance of Genome Resources disease annotations

A viral infectious disease that is a hemorrhagic fever, located in kidney, has material basis in Orthohantavirus dobravaense, Orthohantavirus hantanense, Orthohantavirus puumalaense, or Orthohantavirus seoulense, which are carried and transmitted by rodents. The infection has symptom headache, has symptom fever, has symptom muscle pains, has symptom facial flush, has symptom petechiae, has symptom proteinuria, and has symptom renal failure.

Identifier: DOID:11266
Synonyms: epidemic hemorrhagic fever; hemorrhagic fever renal syndrome; hemorrhagic fever with renal syndrome; hemorrhagic nephroso nephritis; hemorrhagic nephrosonephritis; HFRS
Parent terms: is a syndrome; is a kidney disease; is a Viral Hemorrhagic Fevers; is a Hantavirus Infections
Child terms with annotated genes: Korean hemorrhagic fever (1)
Evidence codes: IEA electronic annotation

Associated genes (1):
- mys (myospheroid): marker via orthology, IEA based on ITGB3 (Hsa)

Further genes annotated to more specific terms (1):
- FoxP (Forkhead box P)
